# endoplasmic reticulum-plasma membrane contact site

Organism: Gallus gallus
Source: Gene Ontology annotations
Aspect: cellular component
Evidence codes: IBA biological aspect of ancestor; IEA electronic annotation

A contact site between the endoplasmic reticulum membrane and the plasma membrane, structured by bridging complexes.

Genes annotated directly (2):
- GRAMD1C (GRAM domain containing 1C): is active in, IBA | located in, IEA
- GRAMD1B (GRAM domain containing 1B): is active in, IBA | located in, IEA

Genes annotated directly: located in, IEA (4):
C2CD2L, ESYT3, OSBPL5, SARAF

Genes annotated directly: is active in, IEA (4):
- IQSEC1 (IQ motif and Sec7 domain 1)
- OSBPL8 (oxysterol binding protein like 8)
- PITPNM1 (phosphatidylinositol transfer protein membrane associated 1)
- PITPNM2 (phosphatidylinositol transfer protein membrane associated 2)

Identifier: GO:0140268
Synonyms: endoplasmic reticulum-plasma membrane contact junction; EPCS; ER-plasma membrane contact site; ER-PM contact site
Parent terms: is a organelle membrane contact site
